CATARACTS (OPERATION)
Homo sapiens, Enrichr library GWAS Catalog 2025

Set type: genes mapped to variants associated with a trait
Resource: https://www.ebi.ac.uk/gwas

Genes (19):
BAMBI, CDKN2C, COQ8A, DMRTA1, EFNA3, HLA-DQB1, IGFBP3, JAG1, METRNL, NPLOC4, OCA2, PLEKHH3, RIC8A, SLC24A3, SOX2, THSD7A, TNKS, WWP2, ZNF800
